Disease: Prenatal Injuries
Species: Rattus norvegicus
Database: Rat Genome Database disease ontology annotations
Description: Damages to the EMBRYO, MAMMALIAN or the FETUS before BIRTH. Damages can be caused by any factors including biological, chemical, or physical.
Identifier: DOID:9007023
Synonyms: Prenatal Injury
Parent terms: is a Pregnancy Complications
Child terms with annotated genes: Prenatal Exposure Delayed Effects (61)
Evidence codes: ISO sequence orthology

Genes annotated directly (12):
- Ache (acetylcholinesterase): ISO from CTD PMID:14657522
- Atp7a (ATPase copper transporting alpha): ISO from CTD PMID:25456742
- Lox (lysyl oxidase): ISO from CTD PMID:20045017
- Loxl1 (lysyl oxidase-like 1): ISO from CTD PMID:20045017
- Mt1a (metallothionein 1a): ISO from CTD PMID:12514265
- Ogg1 (8-oxoguanine DNA glycosylase): ISO from CTD PMID:24075420
- Prss8 (serine protease 8): ISO from CTD PMID:24722141
- Rock1 (Rho-associated coiled-coil containing protein kinase 1): ISO from CTD PMID:18956198
- Rock2 (Rho-associated coiled-coil containing protein kinase 2): ISO from CTD PMID:18956198
- Slc39a4 (solute carrier family 39 member 4): ISO from CTD PMID:17483098
- Spint2 (serine peptidase inhibitor, Kunitz type, 2): ISO from CTD PMID:24722141
- Yes1 (YES proto-oncogene 1, Src family tyrosine kinase): ISO from CTD PMID:24478334

Further genes annotated to more specific terms (60):
Ace, Ace2, Adam10, Adh4, Adora1, Agt, Agtr1a, Agtr1b, Agtr2, Ahr, Ahrr, Ank3, Arnt, Asip, Atm, Atp6ap2, Bdnf, Bmp2, Cartpt, Cbs, Ccn2, Creb1, Crhr1, Cyp1a1, Cyp2d4,
Cyp2e1, Drd3, Egr1, Fgf2, Fosb, Gria1, Gria2, Il6, Lep, Maoa, Mas1, Mat2a, Mthfr, Mtr, Myod1, Ngf, Nos1, Nos3, Notch2, Nr3c1, Nr3c2, Nrgn, Ntrk2, Per1, Per2,
Per3, Pomc, Pon1, Ppara, Ren, Sigmar1, Slc6a4, Tacr3, Tnf, Tph2
